Organism: Homo sapiens
Source: miEAA, miRPathDB GO Biological process mature

microRNAs (12):
- hsa-miR-128-1-5p
- hsa-miR-135b-5p
- hsa-miR-148a-3p
- hsa-miR-153-3p
- hsa-miR-15a-5p
- hsa-miR-181a-5p
- hsa-miR-182-5p
- hsa-miR-199a-5p
- hsa-miR-323a-3p
- hsa-miR-424-5p
- hsa-miR-497-5p
- hsa-miR-6820-5p

microRNA set: activin receptor signaling pathway
